Transcription factor: ATF1 (activating transcription factor 1)
Species: Homo sapiens
Database: ChEA3 tissue library, cervix
Content: genes co-expressed with the factor in samples of this tissue

Co-expressed genes (300):
MND1, UBA2, PAIP1, CCDC43, HSDL2, CLNS1A, NPM1, RFK, EEF1A1P11, METAP2, BRIX1, PDHX, LIN9, SNRNP48, GSPT1, CCT8, RPL5, RPL37, EXO1, HSPA9, C5orf22, INTS13, IKBIP, MTFR1, PBK,
EIF2S3B, SF3A3, EIF4B, MRPS30, VDAC2, STK26, MRPL19, RBBP7, PDHA1, RPS24, LDHB, UBE2T, ACBD5, GALNTL6, DIMT1, SMN2, TARS1, MCM10, IL6STP1, GCSH, FTH1P8, FBXO28, SMIM10, KCMF1, SHCBP1,
EEF1A1P16, TCAIM, UCHL5, SMC3, SETP3, MCU, MPP7, GGCT, FH, GKAP1, NCAPH, DTL, TRUB1, SKA3, AIMP2, MRPS27, PLEKHA8P1, RPL7P16, TCEA1, LTAP1, URI1, RAD21, MRPL45, EEF1A1P22, EEF1A1P13,
EIF2A, DLAT, GRSF1, RAD51AP1, KARS1, KNSTRN, MCCC2, MRPS35, DKC1, PRKAA1, CENPH, IDH3A, NIF3L1, EIF2S3, DHFR, EEF1A1P6, PRDX6, SKP2, EEF1A1P38, PSPHP1, MTREX, MASTL, CDYL, AUH, HCCS,
USP1, UTP18, C1QL3, RFC3, RPS27A, RARS1, ORC1, TOM1L1, ETFA, PRRG1, CHAC2, EIF3FP3, ABCB7, MRPL3, DDX20, PRPS2, ILF2, TWF1, CENPQ, NCAPG, SEPHS1, SRGAP2D, PAICS, HIBADH, RPS10-NUDT3,
PRPS1, NUSAP1, CCT5, ZWINT, PUS7, EEF1A1P14, TAF5, TMEM183A, RFC5, GINS3, NSA2, NACA, HLTF, ITGB3BP, CHCHD4, CDC23, NUDT21, PPP1CC, CDC25C, PRKAG1, RPL37P2, DRG1, ATPAF1, NOLC1, MAK16,
MAIP1, EEF1A1P29, UQCRH, RP11-627K11.1, CCNB2, BZW2, EEF1A1P10, TPD52, CBX3, DSN1, CENPU, PARN, ATP23, ANP32E, SMS, DUSP12, AC000041.8, SH2D4A, PPEF1, MAP7, SERBP1, WDR3, ZHX1, CAPRIN1, POT1,
RPL36A, RAN, SPDL1, ORC5, NEK2, RPL27, AMACR, PRSS23, MSL3B, GPSM2, TADA1, ATMIN, JTB, CENPA, RDX, RPL30, RP11-534L20.4, CAAP1, GMDS, GDI2, CENPN, TOMM70, RPL14, USP39, KIF15,
PTGR1, UNG, RIOK1, PSIP1, EIF3E, DNAJC25, HENMT1, C1QBP, NUF2, SETP14, AAGAB, NSUN2, ALKBH1, KIF4A, CRLS1, WDR43, DDIAS, EEF1A1P30, FTSJ1, C9orf153, KRT18P17, MRPL30, JPT2, PSMD5, EIF2S2,
DUS4L, MRPS18B, GINS2, CCT3, PIERCE2, EIF4A1P2, DEPDC1, TMPO, ZNF146, RPL5P3, UTP14A, SNRNP40, RRAS2, MAP2K6, RP11-61N20.3, EEF1A1P36, RHOT1, HSBP1L1, CCNB1IP1, ZWILCH, HMMR, EEF1B2, PARP2, BRAP, CCT7,
XK, HAUS6, NAP1L1, NPM1P36, BRD7, GAPDHP1, TSR1, EIF2AK1, MORF4L2, PPIAP11, RHNO1, GCFC2, MCM4, VAMP7, PPA1, EBAG9, PCGF6, BNIP2, CSTF2, FAM24B, AC007318.5, RPAP3, TBL2, XPOTP1, RP11-371A22.1,
PPM1G, AC011043.2, AC011841.1, PDIK1L, CHRAC1, FEN1, HNRNPF, SYCE2, EIF3D, RAD51, MAGEA1, PRIM1, NPM1P9, UBE2Q1, VPS45, BOD1, GOLPH3, SFXN4, CCT5P1, GTF2E1, PSMG1, RP11-20O24.4, SLC25A4, FKBPL, PDCD4
